Gene set: Hydrocephalus with stenosis of the aqueduct of Sylvius ORPHA:2182
Species: Homo sapiens
Database: Enrichr library Orphanet Augmented 2021
Set type: genes associated with a disease
Resource: http://www.orphadata.org/

Genes (101):
- ABCG4 (ATP binding cassette subfamily G member 4)
- ADAM11 (ADAM metallopeptidase domain 11)
- ADGRB2 (adhesion G protein-coupled receptor B2)
- ADORA1 (adenosine A1 receptor)
- AGAP1 (ArfGAP with GTPase domain, ankyrin repeat and PH domain 1)
- AGRN (agrin)
- ANKRD13B (ankyrin repeat domain 13B)
- APLP1 (amyloid beta precursor like protein 1)
- ARHGAP39 (Rho GTPase activating protein 39)
- ARNT2 (aryl hydrocarbon receptor nuclear translocator 2)
- ASIC1 (acid sensing ion channel subunit 1)
- ASPHD1 (aspartate beta-hydroxylase domain containing 1)
- ASPNAT (aspartate N-acetyltransferase)
- B4GALNT1 (beta-1,4-N-acetyl-galactosaminyltransferase 1)
- B4GALNT4 (beta-1,4-N-acetyl-galactosaminyltransferase 4)
- BRSK1 (BR serine/threonine kinase 1)
- BRSK2 (BR serine/threonine kinase 2)
- C1QL1 (complement C1q like 1)
- C2CD4C (C2 calcium dependent domain containing 4C)
- CACNG4 (calcium voltage-gated channel auxiliary subunit gamma 4)
- CACNG7 (calcium voltage-gated channel auxiliary subunit gamma 7)
- CADM4 (cell adhesion molecule 4)
- CAMK2N2 (calcium/calmodulin dependent protein kinase II inhibitor 2)
- CASKIN1 (CASK interacting protein 1)
- CBARP (CACN subunit beta associated regulatory protein)
- CDH24 (cadherin 24)
- CDK5R2 (cyclin dependent kinase 5 regulatory subunit 2)
- CELSR2 (cadherin EGF LAG seven-pass G-type receptor 2)
- CELSR3 (cadherin EGF LAG seven-pass G-type receptor 3)
- CEP170B (centrosomal protein 170B)
- CERS1 (ceramide synthase 1)
- CHD5 (chromodomain helicase DNA binding protein 5)
- CHN1 (chimerin 1)
- CNIH2 (cornichon family AMPA receptor auxiliary protein 2)
- CRMP1 (collapsin response mediator protein 1)
- CSPG5 (chondroitin sulfate proteoglycan 5)
- CTXN1 (cortexin 1)
- DAB2IP (DAB2 interacting protein)
- DDR1 (discoidin domain receptor tyrosine kinase 1)
- DNER (delta/notch like EGF repeat containing)
- EEF1A2 (eukaryotic translation elongation factor 1 alpha 2)
- EFNB3 (ephrin B3)
- ELFN2 (extracellular leucine rich repeat and fibronectin type III domain containing 2)
- FAM131C (family with sequence similarity 131 member C)
- FAM171A2 (family with sequence similarity 171 member A2)
- FGD1 (FYVE, RhoGEF and PH domain containing 1)
- GDF1 (growth differentiation factor 1)
- GPC1 (glypican 1)
- GPRIN1 (G protein regulated inducer of neurite outgrowth 1)
- GPSM1 (G protein signaling modulator 1)
- HCN2 (hyperpolarization activated cyclic nucleotide gated potassium and sodium channel 2)
- HSPA12A (heat shock protein family A (Hsp70) member 12A)
- IGSF3 (immunoglobulin superfamily member 3)
- JPH3 (junctophilin 3)
- KCNIP3 (potassium voltage-gated channel interacting protein 3)
- KCNQ2 (potassium voltage-gated channel subfamily Q member 2)
- KIF3C (kinesin family member 3C)
- KLC2 (kinesin light chain 2)
- L1CAM (L1 cell adhesion molecule)
- MAPK8IP1 (mitogen-activated protein kinase 8 interacting protein 1)
- MEIS3 (Meis homeobox 3)
- MGAT5B (alpha-1,6-mannosylglycoprotein 6-beta-N-acetylglucosaminyltransferase B)
- MPP2 (MAGUK p55 scaffold protein 2)
- MTCL1 (microtubule crosslinking factor 1)
- NACAD (NAC alpha domain containing)
- NCS1 (neuronal calcium sensor 1)
- NDRG4 (NDRG family member 4)
- NES (nestin)
- NKAIN1 (sodium/potassium transporting ATPase interacting 1)
- NKAIN4 (sodium/potassium transporting ATPase interacting 4)
- NLGN2 (neuroligin 2)
- NYAP1 (neuronal tyrosine phosphorylated phosphoinositide-3-kinase adaptor 1)
- PCBP4 (poly(rC) binding protein 4)
- PEG10 (paternally expressed 10)
- PHYHIP (phytanoyl-CoA 2-hydroxylase interacting protein)
- PLXNA1 (plexin A1)
- PPFIA3 (PPFI scaffold protein A3)
- PRR36 (proline rich 36)
- RIMS4 (regulating synaptic membrane exocytosis 4)
- SCG2 (secretogranin II)
- SEZ6L2 (seizure related 6 homolog like 2)
- SH2D5 (SH2 domain containing 5)
- SLC4A3 (solute carrier family 4 member 3)
- SLC8A2 (solute carrier family 8 member A2)
- SNAP25 (synaptosome associated protein 25)
- SNCB (synuclein beta)
- SRRM3 (serine/arginine repetitive matrix 3)
- STXBP1 (syntaxin binding protein 1)
- SYNGR3 (synaptogyrin 3)
- SYT1 (synaptotagmin 1)
- TAGLN3 (transgelin 3)
- TENM3 (teneurin transmembrane protein 3)
- TMEM132A (transmembrane protein 132A)
- TMEM151A (transmembrane protein 151A)
- TMEM151B (transmembrane protein 151B)
- TMEM198 (transmembrane protein 198)
- TMEM59L (transmembrane protein 59 like)
- TUBB2B (tubulin beta 2B class IIb)
- TUBB3 (tubulin beta 3 class III)
- VGF (VGF nerve growth factor inducible)
- ZNF488 (zinc finger protein 488)
